Disease: Traveler's diarrhea
Species: Homo sapiens
Database: DisGeNET, all sources
UMLS: C0277528
Class: Disease or Syndrome

Score below 0.1, mostly text-mined (21):
SERPINA3, ACTG1, ACTG2, CD14, MAP3K8, EMD, GCY, GUCA2A, GUCA2B, GUCY2C, IL10, LTF, TNFRSF11B, SLC9A3, SULT1E1, TBCA, FHL5, ACOT7, ACTBL2, POTEKP, POTEM
